Disease: combined saposin deficiency
Species: Rattus norvegicus
Database: Rat Genome Database disease ontology annotations
Description: A sphingolipidosis characterized by absence of expression of both isoforms of PSAP (SAP1 and SAP2) resulting in hepatosplenomegaly and severe neurological disease that has material basis in homozygous or compound heterozygous mutation in PSAP on 10q22.1.
Identifier: DOID:0111330
Synonyms: COMBINED PSAP DEFICIENCY; combined SAP deficiency; encephalopathy due to prosaposin deficiency; prosaposin deficiency; PSAPD; SPHINGOLIPID ACTIVATOR PROTEIN 1 DEFICIENCY
Parent terms: is a metachromatic leukodystrophy
Evidence codes: ISO sequence orthology; ISS sequence or structural similarity

Genes annotated directly (2):
- Cdh23 (cadherin-related 23): ISO from ClinVar PMID:24033266; ISO from ClinVar PMID:25741868; ISO from ClinVar PMID:25991456
- Psap (prosaposin): ISO from CTD; ISO from OMIM; ISO from ClinVar PMID:10196694; 2 more
